DPF3 (double PHD fingers 3)
Homo sapiens, ChEA3 tissue library, endocrine glands

Content: genes co-expressed with the factor in samples of this tissue

Co-expressed genes (300):
EIF4G1, RAD21L1, MMP17, ZDHHC7, MYH15, PKN3, PRCC, TFAP2A, DDX23, ADA, MARK4, SMC1A, DARS2, MSANTD3-TMEFF1, ZNF30, CAP2, GAL3ST1, DCAF6, PES1, GEMIN5, PSMD2, SSRP1, NRG2, LBR, CRYZ,
HSPA4, PSME3, IWS1, MAP4K4, CYP2J2, CHRAC1, EFNA3, TRNP1, VASP, MTRR, SEL1L2, NOLC1, NKX3-2, WWTR1, CTD-2583A14.10, METAP1, C12orf75, DAZAP1, CSTF2, PEX14, BAIAP2L2, DDX46, IPO11, GLIS1, SEMA6C,
ACLY, INTS8, MAP7D1, MSL3, CATSPER3, UCHL5, RP11-729L2.2, INCENP, AGPS, STS, PTDSS1, RTL3, MGAT5B, POLR3G, ZNF777, CPOX, AZIN1, BAG3, CTD-2135J3.4, MRPL15, C9orf43, FLNC, GNRHR2P1, TDRD7, SRPK1,
RBAK-RBAKDN, IRAK1, PCYT1A, ASIC1, B4GALNT1, ANP32B, ALKBH8, FIP1L1, GPR39, HNRNPUL2-BSCL2, PHOSPHO2, CAST, WNT5B, GALNT14, LRRC45, RGS7, CEMIP2, FTSJ3, DDX21, PAQR5, ACTR2, MTDH, FOSL1, CLGN, MTFR2,
NOL6, NAA50, DRC10, CCDC138, NUP188, ECPAS, F12, UPF2, STYK1, NCAPD3, USP39, ZIC2, RP11-381E24.1, NUCKS1, IPO5, CCDC47, FAM120A, RCC1, SNX18P7, AC002310.11, RRP36, RAP1A, ERCC2, PMF1-BGLAP, CBFB,
ENO1, HNF1B, CCT3, SLC7A1, RP11-564D11.3, TRIM63, FUBP3, SPMIP6, CNIH2, RHBDL3, ZNF653, DUSP5P1, TIMELESS, DNAJA2, LY6K, CAVIN4, SLC17A3, GBX2, MYH16, RP11-603B24.2, PKM, ZWINT, S100A16, NKX2-5, PAX2,
TNFRSF11A, PKIA, LMNB1, ATP6V1E2, RRAS2, CIZ1, THOP1, NCEH1, RAB2A, KCNMA1, NDC1, ZNF488, TGM2, ALPK2, RP11-27I1.6, SPAG1, BNC1, CFAP61, TFAM, VPS26A, ZKSCAN8P1, ASB14, VBP1, NARS1, LMNB2,
MPZL1, PSRC1, SMG8, IARS1, MIOS, SBK3, ALKBH2, TIGD3, HNF4G, FOXA1, FHL3, PDCD11, RAD54B, GPR87, FANCI, MSANTD3, SERTAD4, SKA3, RP11-1166P10.1, HSD11B1, ALCAM, CUTC, TGS1, ARMC1, THPO,
RP5-903E17.2, ZHX1-C8orf76, MACROH2A1, KPNB1, NYX, RP11-73M18.2, CDC73, ELFN2, MYF6, BFSP1, SERBP1, KRT81, CARM1, MKI67, UCK2, ARL4C, CDV3, RIPK2, PLK2, MCIDAS, ERLIN1, ANLN, ACTN2, VARS1, UBASH3B,
TBCE, TRIM32, AC125634.1, PPP6R1, ANP32E, SCRN1, NECTIN1, RAPGEF1, CTPS1, GTF3C3, PSMD3, EIF1AX, CTC-260E6.2, SLC71A2, ADAMTSL5, NCAPD2, SZRD1, FAM219A, LZTS1, MARS1, PARD6A, BCO1, POP1, TAS2R2, ASAP1,
CHRDL1, DYNC1I1, RP11-343C2.11, AIDA, COL4A6, AC013444.1, CEP55, PLEC, CHD1L, MAST2, TRMT1L, G3BP1, MCM6, IL32, RP1-130H16.18, WNT7B, NTN1, ADAMTS3, CSE1L, RP11-443P15.2, STX19, PPP2R5D, TTC13, SLCO4A1, CSDE1,
SH3BP5L, RP11-548K23.11, PIAS3, VRK1, SLC7A5, TSLIG3A, WNT10B, SGK2, MASTL, SMC3, TMEM51, MYL2, GGH, OTUD4, VAMP7, USP25, CYP3A7-CYP3A51P, SACS, CTB-60B18.15, NELFB, SACK1D, TNNI1, TRDN, SCRIB, SH3KBP1
